Gene list: h. pylori infection
Species: Homo sapiens
Database: Harmonizome dataset GAD Gene-Disease Associations
Description: disease cluster belonging to disease group infection (Genetic Association Database)
Set type: disease
Association: gene-disease associations curated from genetic association studies
Measurement: genetic association by data aggregation from genome-wide association and other genetic association studies

Genes (23):
- ABCB1 (ATP binding cassette subfamily B member 1)
- CCL2 (C-C motif chemokine ligand 2)
- CXCL8 (C-X-C motif chemokine ligand 8)
- CYP2C19 (cytochrome P450 family 2 subfamily C member 19)
- CYP2D6 (cytochrome P450 family 2 subfamily D member 6 (gene/pseudogene))
- CYP3A4 (cytochrome P450 family 3 subfamily A member 4)
- FUT2 (fucosyltransferase 2 (H blood group))
- FUT3 (fucosyltransferase 3 (Lewis blood group))
- HLA-A (major histocompatibility complex, class I, A)
- HLA-B (major histocompatibility complex, class I, B)
- HLA-C (major histocompatibility complex, class I, C)
- HLA-DQA1 (major histocompatibility complex, class II, DQ alpha 1)
- HLA-DQB1 (major histocompatibility complex, class II, DQ beta 1)
- HLA-DRB1 (major histocompatibility complex, class II, DR beta 1)
- IFNG (interferon gamma)
- IFNGR1 (interferon gamma receptor 1)
- IL10 (interleukin 10)
- IL1A (interleukin 1 alpha)
- IL1B (interleukin 1 beta)
- IL1RN (interleukin 1 receptor antagonist)
- MPO (myeloperoxidase)
- TNF (tumor necrosis factor)
- TRB (T cell receptor beta locus)
